# ganglioside GT1b binding

Organism: Homo sapiens
Source: Gene Ontology annotations
Aspect: molecular function
Evidence codes: IBA biological aspect of ancestor; IDA direct assay; IEA electronic annotation; ISS sequence or structural similarity

Binding to ganglioside GT1b.

Genes annotated directly (3):
- MAG (myelin associated glycoprotein): enables, ISS; IEA
- PSAP (prosaposin): enables, IDA PMID:1454804
- RTN4R (reticulon 4 receptor): enables, IDA PMID:18411262; IBA

Identifier: GO:1905576
Parent terms: is a carboxylic acid binding; is a ganglioside binding
